Gene list: 19096012-TableS5
Species: Homo sapiens
Database: Harmonizome dataset GeneSigDB Published Gene Signatures
Study: PMID:19096012
Link: http://genesigdb.org/genesigdb/signaturedetail.jsp?signatureId=19096012-TableS5
Set type: PubMedID
Association: gene-PubMedID associations by PubMedID of publication reporting gene signature
Measurement: association by data aggregation

Genes (600):
ATP2B1 IDS ZNF692 SNX27 POLR2I TRAM1 SUCLA2 S100B PDCD1 GRN GZMK THBD RECQL RAN APOL3 CSTF2T PLK2 CD55 CAMLG EBNA1BP2 BRD2 MTUS1 STX4 CLEC3B RBMX2
PLCB2 P4HB CDC27 TBC1D9B CETN3 H2BC12 SEMA4A IFT57 EXT2 USP4 MX2 LRRC40 ADCY3 C6orf47 WWTR1 SRP72 EWSR1 HSPA13 SLC16A3 VAMP2 ARL1 PPM1D INTS13 SEC23B RB1CC1
MAP3K7 GSAP GIGYF2 PAPSS2 ARHGEF1 ASB6 TYW2 ELK3 SMG5 ASXL2 MYO1B SLC36A1 DEGS1 DGLUCY STAM SSBP2 STK38L G3BP1 SEC31B SEPHS1 LAMP1 TRIM26 KDM2A NADK GABARAPL1
PIP5K1C UBE2G1 PDCL FARS2 VPS13D POT1 ZNF532 RYBP DMAC2L PPP6R1 TIMCC OTUD4 RRN3 MAPK8IP3 TNFRSF21 UBE2E3 NCOA6 PROCR UTRN ITGB5 TPP1 SVIL RNF41 RCN2 TNPO2
MAN2B2 STK10 TRANK1 NBR1 COX11 EDNRB RNGTT FAM168B PSEN1 PRKCSH POLR2M RP2 PROS1 LDLRAD4 AKR7A2 TMEM184C ITPR2 SUPT20H ENSA PPP1CB CFLAR CBX5 CANT1 HDAC7 LAPTM4B
MRPL19 SEPTIN10 NDUFA5 TRIM24 ERGIC2 SGPL1 AMOTL2 MIA3 BMP2K HOXC6 PHYH HADH DIAPH1 TRIM38 AKR1C3 FLNB MIS12 ABCC4 POGLUT2 CTSD SPG11 SLC27A3 KIF21B CANX CHST11
SOCS2 INPP4A PPP3CB HCFC1 HIKESHI MMP25 ST13 MZT2B TUSC3 CCR5 EIF5 KRT10 GGA1 LUC7L FLT3LG WDR74 PARG GFOD1 TAOK1 SPTLC2 BTF3 TMEM123 CDC23 RAI2 APOL2
PXN MRPS31 EI24 PIAS1 RLIG1 RPAP1 EPS8 AGAP5 MMD HSD17B14 DNAJC7 CCDC93 LILRA6 SGCE KCNAB2 CAVIN3 DNAJB4 GDI1 SHQ1 SEH1L AGGF1 GATM LRPPRC ALAD NOP2
ZCCHC10 VDAC1 PAIP1 ARMCX6 THOC1 INPPL1 MRPS18B TSR1 FANCF CA11 SETX PDE4DIP ITGAL JRK LHFPL6 CRNKL1 GPM6B MAPRE2 PKIA TSLIG2 ABCD3 AVEN RABGEF1 PRKCH FCF1
IPO5 MTMR6 NDN EFEMP1 GCC2 RSL1D1 PEX3 NBPF15 TMF1 EXD2 SLC25A28 CHI3L1 MADD SMNDC1 DBR1 CCNL1 RTF1 REST MACF1 MORF4L1 STAT1 LMF2 GGCX SMPD4 IP6K1
APBA2 RXYLT1 MYL9 MYO9B MAX ANKRD46 TES SHCBP1 WIPF2 TFAM RBM25 SREBF2 PBX1 CDK5RAP3 CCND2 TBK1 ZMIZ2 GAA NXT2 PAPOLA RHOT1 KLRG1 APP TAF15 NCKAP1
TTC4 TPST1 BEND5 ERCC1 CAPN10 CAMSAP2 CLASRP BECN1 CUL7 KDM3B PTBP1 CISD1 UBE2K SIK3 OGT INPP5A MBD1 CREM WARS1 MAP4 TM4SF1 ITGB7 POLG HP1BP3 NUDT4
TRAPPC2 SPTBN1 GTF2E1 ZNF589 ADI1 MCFD2 SAMM50 GET1 BMS1 ATP6V0A1 AZI2 NDUFAF4 MINK1 GNG12 USP7 PML ARHGAP25 HPS1 RECQL5 PLAT MED15 FLNA NCKAP1L EIF2D CLN5
GGA2 PWP1 MATN2 GRAMD1B CASP6 ZNF410 GLUL WWOX EHBP1 UQCRB MSH6 GANAB IFFO1 SH3BP4 TUBA1A TUBB2A C1QBP DDAH1 FUBP3 BICC1 CYTH4 YES1 TFCP2 DYNC1H1 BTN2A1
HSPB8 GGH TMED7 TBC1D2B AIMP1 PLXND1 FUS SUCLG2 ACAP1 ELP4 TUT7 ARL5A PLEKHA5 ZC2HC1A CRTC1 MED20 CSRP2 TMEM47 MKKS KCTD7 GCSH WDR47 HEPH YIF1A ITGAV
AKAP7 ACYP2 GPR107 OLFML1 ADGRL4 UBA2 ZRSR2 UQCC1 TSC1 PCSK7 GATD3 NET1 RASSF4 SLC25A12 SNRPA1 RANBP3 RCC1L MFN2 ATP1A1 HNRNPA0 PPP2R5D PAK1IP1 UNC93B2 EMC8 GNB1
TOR1AIP2 APOLD1 KIN GM2A HMGXB3 WNT5B VPS11 PCMT1 MAGEH1 RIPOR1 NTAQ1 TRIO TGFB1I1 GSPT2 NFYC DDX19A PTPA UCHL3 SLC39A6 ZDHHC18 HLA-F GLT8D1 CAV2 DIXDC1 CDK11A
SLC30A5 TRIB1 ACLY ZBTB35 TFB2M PDPN ZNF384 HSDL2 KBTBD4 RNASE4 LPAR1 PIGK TM9SF4 MMP14 ATP6V1B2 CCT2 HAUS2 ECM2 OGFR TGFBR3 TRIM5 TFPI MCAT CDKN2C SIGMAR1
DCUN1D4 RHOT2 TCEAL4 CYTH1 ARB2A ARHGEF2 SLC12A9 AASDHPPT APPL1 GUCY1B1 MUC1 CH25H FLII HNRNPU ZBTB7A RAF1 PRRC2A SLC15A3 PLPP1 CSNK2A1 PLSCR4 CLN3 POLR1G PLEKHA1 SLC3A2
KLF10 SOX4 GTF2H5 ZDHHC7 ZNF574 ATMIN LMNA SQSTM1 LIN7C ATP5PF IVNS1ABP ARF6 SUMF2 ZNF592 VAC14 DHX40 ESS2 DUSP2 MARCHF7 SAFB SMAD2 PGRMC2 IQSEC1 SEMA3F NPEPL1
SUSD6 CUL4A NME7 MOCS2 SIRT1 GTF3C1 ZFAND5 PPP1R2 UBTF BRD3OS PLAGL1 KRAS PTEN SPHAR TBL2 BRD9 DNAJC11 DPAGT1 UPK3BL1 RHOB ILF3 RPAP3 MTFR1 PNPLA2 ANAPC10
CSE1L TRAPPC14 RBCK1 SLC39A4 MTX2 GNG11 MARK3 VPS13C UBA5 GINS1 PTPN18 TSPAN13 SEMA4D PRKCI SEC24D PLA2G6 ELOC LANCL2 KIF13B DPP4 ZNF189 CSGALNACT1 EIF3M UAP1 SRSF5
ZNF552 SORBS3 RBPMS NSL1 JAM2 PRKD3 HIBCH CTBS TNFRSF8 CEP57 ASB13 FBXO42 EPOR OGA APBB3 NPLOC4 BSDC1 METTL9 SIRPA ACTL6A DDOST ISCA1 ITGB2 AHNAK C1D
ABCC10 SOCS5 MRPL9 BAZ2A TNFAIP2 DOCK2 KCNE4 ZBTB40 PPIL2 ARMCX1 ICAM1 MEIS2 IFNG TSPAN14 CORO7 ARAP1 MAPKAPK2 UBE2B NOTCH2 CLCN7 SCYL3 MED27 PDE4C OGFOD3 NUP188
